GO term: enterobactin binding
Species: Homo sapiens
Database: Gene Ontology annotations
Description: Binding to enterobactin.
Identifier: GO:1903981
Synonyms: enterochelin binding
Parent terms: is a macrolide binding; is a anion binding; is a heterocyclic compound binding
Aspect: molecular function
Evidence codes: IBA biological aspect of ancestor; IDA direct assay; IEA electronic annotation

Genes annotated directly (2):
- ALB (albumin): enables, IDA PMID:6234017; IBA
- LCN2 (lipocalin 2): enables, IDA PMID:27780864; IDA PMID:35101443; IEA
